Organism: Mus musculus
Source: Alliance of Genome Resources disease annotations
Evidence codes: IEA electronic annotation

Associated genes (1):
- Krt4 (keratin 4): implicated via orthology, IEA based on KRT4 (Hsa)

Disease: white sponge nevus 1
A white sponge nevus that has material basis in heterozygous mutation in the keratin-4 gene (KRT4) on chromosome 12q13.
Identifier: DOID:0081287
Synonyms: KRT4-RELATED DISORDER; WSN1
Parent terms: is a white sponge nevus; is a autosomal dominant disease
